Neurodevelopmental Disorder and Language Delay with or Without Structural Brain Abnormalities
Homo sapiens, Rat Genome Database disease ontology annotations

Neurodevelopmental disorder and language delay with or without structural brain abnormalities (NEDLBA) is characterized by global developmental delay apparent from infancy. The phenotype is highly variable: patients may have hypotonia, behavioral abnormalities, and abnormalities on brain imaging, including enlarged ventricles, thin corpus callosum, and sometimes small brainstem. Many develop seizures, sometimes refractory, and some may have nonspecific dysmorphic features. Intellectual impairment can vary from mild to profound, and some patients may benefit from special education and respond well to speech therapy. NEDLBA is caused by heterozygous mutation in the PPP2CA gene on chromosome 5q31. (OMIM)

Identifier: DOID:9006344
Synonyms: HJS3; Houge-Janssens syndrome 3; NEDLBA
Parent terms: is a Language Development Disorders; is a Nervous System Malformations; is a Houge-Janssens Syndrome
Evidence codes: IAGP association of genotype and phenotype

Genes annotated directly (1):
- PPP2CA (protein phosphatase 2 catalytic subunit alpha): IAGP from ClinVar; IAGP from OMIM; IAGP from ClinVar PMID:25741868; 1 more
